# SRPK1

Organism: Homo sapiens
Source: miEAA, NPInter mature

microRNAs (62):
hsa-miR-106a-3p, hsa-miR-106b-3p, hsa-miR-1202, hsa-miR-1264, hsa-miR-1297, hsa-miR-130a-3p, hsa-miR-130b-3p, hsa-miR-135a-3p, hsa-miR-135b-3p, hsa-miR-15a-3p, hsa-miR-15b-3p, hsa-miR-16-1-3p, hsa-miR-17-3p, hsa-miR-181a-3p, hsa-miR-181b-5p, hsa-miR-181c-3p, hsa-miR-181d-5p, hsa-miR-186-3p, hsa-miR-195-3p, hsa-miR-2054, hsa-miR-20a-3p, hsa-miR-20b-3p, hsa-miR-218-2-3p, hsa-miR-26a-2-3p, hsa-miR-26b-3p,
hsa-miR-301a-3p, hsa-miR-301b-3p, hsa-miR-3065-3p, hsa-miR-3121-3p, hsa-miR-3123, hsa-miR-3169, hsa-miR-3170, hsa-miR-3194-5p, hsa-miR-380-3p, hsa-miR-424-3p, hsa-miR-4295, hsa-miR-452-3p, hsa-miR-454-3p, hsa-miR-489-3p, hsa-miR-490-3p, hsa-miR-494-3p, hsa-miR-497-3p, hsa-miR-513c-5p, hsa-miR-514b-3p, hsa-miR-518a-3p, hsa-miR-519a-3p, hsa-miR-519b-3p, hsa-miR-519c-3p, hsa-miR-519d-3p, hsa-miR-526b-3p,
hsa-miR-527, hsa-miR-544b, hsa-miR-579-3p, hsa-miR-584-5p, hsa-miR-601, hsa-miR-641, hsa-miR-652-3p, hsa-miR-659-3p, hsa-miR-6838-5p, hsa-miR-922, hsa-miR-93-3p, hsa-miR-96-3p
